mitotic spindle assembly checkpoint signaling
Macaca mulatta, Gene Ontology annotations

A mitotic cell cycle checkpoint that delays mitotic sister chromatid separation and consequently the mitotic metaphase/anaphase transition until the spindle is correctly assembled and chromosomes are attached to the spindle. Spindle assembly checkpoint signaling begins with the activated Mph family kinase, and results in the inhibition of the Anaphase Promoting Complex and its activator Sleepy/Cdc20 by the mitotic checkpoint complex (MCC).

Identifier: GO:0007094
Synonyms: mitotic cell cycle spindle assembly checkpoint; mitotic checkpoint; mitotic spindle assembly checkpoint; mitotic spindle assembly checkpoint signalling; signal transduction involved in mitotic cell cycle spindle assembly checkpoint; signal transduction involved in mitotic spindle assembly checkpoint
Parent terms: is a negative regulation of mitotic metaphase/anaphase transition; is a spindle assembly checkpoint signaling; is a mitotic spindle checkpoint signaling
Aspect: biological process
Evidence codes: IBA biological aspect of ancestor; IEA electronic annotation

Genes annotated directly (3):
- A0A1D5QZV0: involved in, IBA
- BUB3 (BUB3 mitotic checkpoint protein): involved in, IBA
- MAD2L1 (mitotic arrest deficient 2 like 1): involved in, IBA

Genes annotated directly: involved in, IEA; IBA (5):
- BUB1B (BUB1 mitotic checkpoint serine/threonine kinase B)
- MAD1L1 (mitotic arrest deficient 1 like 1)
- TTK (TTK protein kinase)
- ZNF207 (zinc finger protein 207)
- ZWILCH (zwilch kinetochore protein)

Genes annotated directly: involved in, IBA; IEA (5):
BUB1, KNTC1, TEX14, ZW10, ZWINT

Genes annotated directly: involved in, IEA (7):
ATM, HASPIN, IK, PLK1, SPDL1, TPR, TRIP13
